Organism: Homo sapiens
Source: Harmonizome dataset GeneSigDB Published Gene Signatures
Set type: PubMedID
Association: gene-PubMedID associations by PubMedID of publication reporting gene signature
Measurement: association by data aggregation

Genes (33):
- ACTN1 (actinin alpha 1)
- ADRA1B (adrenoceptor alpha 1B)
- ARPC2 (actin related protein 2/3 complex subunit 2)
- ARTN (artemin)
- COL9A1 (collagen type IX alpha 1 chain)
- ECM2 (extracellular matrix protein 2)
- FNTA (farnesyltransferase, CAAX box, subunit alpha)
- GABRA2 (gamma-aminobutyric acid type A receptor subunit alpha2)
- GDI1 (GDP dissociation inhibitor 1)
- GOLGA2 (golgin A2)
- GPR37 (G protein-coupled receptor 37)
- GTF2F1 (general transcription factor IIF subunit 1)
- HAGH (hydroxyacylglutathione hydrolase)
- ICAM5 (intercellular adhesion molecule 5)
- IKBKG (inhibitor of nuclear factor kappa B kinase regulatory subunit gamma)
- MSR1 (macrophage scavenger receptor 1)
- NRTN (neurturin)
- PFN1 (profilin 1)
- PZP (PZP alpha-2-macroglobulin like)
- RAD51 (RAD51 recombinase)
- RGR (retinal G protein coupled receptor)
- RIT2 (Ras like without CAAX 2)
- SLC30A3 (solute carrier family 30 member 3)
- SMARCD1 (SWI/SNF related BAF chromatin remodeling complex subunit D1)
- SMPD2 (sphingomyelin phosphodiesterase 2)
- SNAPC1 (small nuclear RNA activating complex polypeptide 1)
- SNAPC3 (small nuclear RNA activating complex polypeptide 3)
- SNRPB2 (small nuclear ribonucleoprotein polypeptide B2)
- SPRR2B (small proline rich protein 2B)
- STXBP2 (syntaxin binding protein 2)
- TLE3 (TLE family member 3, transcriptional corepressor)
- TNFRSF11B (TNF receptor superfamily member 11b)
- TRAF1 (TNF receptor associated factor 1)

Gene list: 15980968-Table3a
Study: PMID:15980968
Link: http://genesigdb.org/genesigdb/signaturedetail.jsp?signatureId=15980968-Table3a
